Set: beriberi
Species: Homo sapiens
Database: Harmonizome dataset DISEASES Text-mining Gene-Disease Association Evidence Scores
Set type: disease
Association: gene-disease associations from automated text-mining of biomedical literature
Measurement: association by text-mining

Genes (22):
TKT, HACL1, TPK1, SLC19A2, SLC19A3, DPYS, SLC25A19, FHL1, SLC4A4, WIPF2, OGDH, CALB1, CBLIF, DPYD, FLNA, SCARB2, CD36, RHO, SCARB1, MGAM, MB, TNNT2
